Organism: Caenorhabditis elegans
Source: WormBase anatomy annotations

Genes expressed here (8):
- myrf-2 (Myelin regulatory factor homolog 2, N-terminal): WBPaper00040986
- zip-8 (bZIP transcription factor 8): WBPaper00040986
- egl-18 (Putative transcription factor egl-18): WBPaper00004833 | enriched, WBPaper00061340
- fkh-4 (Forkhead box protein fkh-4): WBPaper00040986
- alr-1 (Homeobox ARX homolog alr-1): WBPaper00040986 | enriched, WBPaper00061340
- elt-6 (Transcription factor elt-6): WBPaper00004833
- hcp-3 (Histone H3-like centromeric protein hcp-3): enriched, WBPaper00061340 | uncertain, WBPaper00005281
- ten-1 (EGF-like domain-containing protein;Teneurin-1;Tox-GHH domain-containing protein): WBPaper00025239

Genes expressed here: enriched, WBPaper00061340 (297):
aat-3, afd-1, ani-1, apr-1, arp-6, atg-10, atz-1, B0001.5, B0041.8, B0285.3, baf-1, bath-10, bath-9, baz-2, bmk-1, bub-1, C01A2.1, C06E1.1, C07D10.5, C08B11.9, C08F1.10, C08F1.6, C09F9.1, C16A3.2, C16A3.6,
C17G1.5, C17H12.3, C24H12.1, C33A11.2, C33E10.1, C35E7.5, C39B5.2, C47D12.4, C49H3.3, cam-1, cav-1, cdk-1, cdk-2, cdk-7, cec-5, ced-8, ceh-37, ceh-43, ces-2, chaf-1, cht-1, cks-1, coh-1, cpf-1, crb-1,
ctf-18, ctf-4, cutl-16, cutl-25, cutl-29, cutl-9, cya-1, cyb-1, cyb-3, dao-5, dap-1, ddr-2, dex-1, dlg-1, dohh-1, dop-4, dph-1, dpm-3, dsh-2, duxl-1, E02H1.1, efhd-1, elks-1, enee-1, ergi-2,
F09C8.2, F14B6.3, F15A4.2, F22B5.6, F22F4.5, F33E11.3, F33H2.3, F33H2.6, F35D2.3, F36H5.13, F36H5.4, F36H5.8, F37D6.3, F40G9.6, F44F1.6, F47G4.4, F52B5.7, F53F4.11, F54D5.5, F54D5.9, F54E7.9, F54H12.5, F55F8.2, F59C12.4, fbxb-10,
fbxb-100, fbxb-101, fbxb-102, fbxb-112, fbxb-37, fbxb-40, fbxb-62, fbxb-66, fbxc-40, fkb-7, fld-1, flh-1, fzy-1, gadr-5, gadr-6, gck-4, gcna-1, gmap-1, gphr-2, H14E04.2, ham-1, hat-1, hcp-2, hcp-4, hil-2,
hil-3, his-24, his-72, hlh-2, hmg-1.1, hrpa-1, hst-2, htz-1, ify-1, igcm-3, ins-30, inx-2, inx-3, K03H1.11, K04B12.2, K05C4.7, K07C5.13, K07H8.2, K12H4.7, kbp-2, kin-10, klp-19, knl-1, knl-2, lbp-1,
lbp-2, lelo-4, let-418, lgl-1, lig-1, lin-56, lnp-1, lpd-2, lron-11, lsy-22, mcm-7, mdf-1, mdf-2, mdt-18, mdt-9, mel-28, mib-1, mis-12, mix-1, mzt-1, ncbp-1, nemp-1, nhr-173, nlp-66, nosr-1,
npr-11, npr-16, npr-21, npr-29, nsy-1, pab-2, par-3, parp-2, pbrm-1, phf-5, pir-1, pold-2, polk-1, pop-1, ppm-1.D, pros-1, ptp-3, ptrn-1, pxd-1, R04A9.7, R04A9.9, R04E5.9, R05D3.8, ral-1, rbm-3.2,
rde-4, ret-1, rnp-4, rpb-4, rpoa-49, rsa-1, rsa-2, rsl-24D1, rsr-2, ruvb-1, sap-49, sas-5, sas-7, sax-3, sem-2, set-1, set-10, sex-1, sgo-1, shc-2, slr-2, smo-1, smu-2, snr-3, snr-6,
sox-2, spdl-1, sqv-6, sri-67, srlf-31, sto-1, str-162, suf-1, sup-26, sws-1, swsn-4, T05A7.3, T05A7.7, T05H10.4, T05H4.11, T06A10.107, T13G4.4, T21E12.5, T22F7.3, T26C12.3, T28B8.1, tac-1, taf-6.1, tba-2, tba-9,
tbx-11, tir-1, toe-2, trd-1, ubh-4, unc-130, unc-33, unc-71, vab-3, vav-1, W04A8.1, W04A8.4, Y106G6H.16, Y15E3A.5, Y17G9B.11, Y24F12A.1, Y37E3.30, Y43F8B.2, Y44F5A.1, Y45G5AM.7, Y46G5A.7, Y46G5A.8, Y47G6A.9, Y51H7C.15, Y52B11A.12,
Y53F4B.43, Y65A5A.1, Y69A2AR.28, Y69A2AR.32, Y71F9AL.7, Y73F8A.13, Y75B8A.18, Y82E9BR.17, Y94H6A.3, Y94H6A.5, ZC190.4, zen-4, zig-10, ZK1053.4, ZK355.2, ZK512.1, ZK643.2, ZK909.6, ztf-13, ztf-29, zyg-1, zyg-9

Structure: ABpraapaap
embryonic cell
Identifier: WBbt:0006373
Parent terms: is a embryonic cell
